Human adenovirus 2 IVa2
Homo sapiens, Enrichr library Virus-Host PPI P-HIPSTer 2020

Set type: human proteins that interact, or are predicted to interact, with a virus or viral protein
Resource: http://phipster.org/

Genes (56):
- ABCA1 (ATP binding cassette subfamily A member 1)
- ABCA10 (ATP binding cassette subfamily A member 10)
- ABCA13 (ATP binding cassette subfamily A member 13)
- ABCA3 (ATP binding cassette subfamily A member 3)
- ABCA5 (ATP binding cassette subfamily A member 5)
- ABCA6 (ATP binding cassette subfamily A member 6)
- ABCA7 (ATP binding cassette subfamily A member 7)
- ABCA8 (ATP binding cassette subfamily A member 8)
- ABCA9 (ATP binding cassette subfamily A member 9)
- ABCB11 (ATP binding cassette subfamily B member 11)
- ABCB4 (ATP binding cassette subfamily B member 4)
- ABCC1 (ATP binding cassette subfamily C member 1 (ABCC1 blood group))
- ABCC10 (ATP binding cassette subfamily C member 10)
- ABCC11 (ATP binding cassette subfamily C member 11)
- ABCC12 (ATP binding cassette subfamily C member 12)
- ABCC2 (ATP binding cassette subfamily C member 2)
- ABCC3 (ATP binding cassette subfamily C member 3)
- ABCC6 (ATP binding cassette subfamily C member 6)
- ABCC8 (ATP binding cassette subfamily C member 8)
- ABCC9 (ATP binding cassette subfamily C member 9)
- ABCD2 (ATP binding cassette subfamily D member 2)
- ABCE1 (ATP binding cassette subfamily E member 1)
- ABCF2 (ATP binding cassette subfamily F member 2)
- ABCF3 (ATP binding cassette subfamily F member 3)
- ABCG1 (ATP binding cassette subfamily G member 1)
- ABCG4 (ATP binding cassette subfamily G member 4)
- ABCG5 (ATP binding cassette subfamily G member 5)
- ABCG8 (ATP binding cassette subfamily G member 8)
- APP (amyloid beta precursor protein)
- ATM (ATM serine/threonine kinase)
- BRCA1 (BRCA1 DNA repair associated)
- CFTR (CF transmembrane conductance regulator)
- ESR1 (estrogen receptor 1)
- EZR (ezrin)
- FN1 (fibronectin 1)
- GRB2 (growth factor receptor bound protein 2)
- ITGA4 (integrin subunit alpha 4)
- OPA1 (OPA1 mitochondrial dynamin like GTPase)
- RAD23B (RAD23 nucleotide excision repair protein B)
- SQSTM1 (sequestosome 1)
- SRC (SRC proto-oncogene, non-receptor tyrosine kinase)
- STAT1 (signal transducer and activator of transcription 1)
- STAT3 (signal transducer and activator of transcription 3)
- TAP1 (transporter 1, ATP binding cassette subfamily B member)
- TAP2 (transporter 2, ATP binding cassette subfamily B member)
- TERF2 (telomeric repeat binding factor 2)
- TK1 (thymidine kinase 1)
- UBC (ubiquitin C)
- UBD (ubiquitin like modifier D)
- VCP (valosin containing protein)
- YWHAB (tyrosine 3-monooxygenase/tryptophan 5-monooxygenase activation protein beta)
- YWHAE (tyrosine 3-monooxygenase/tryptophan 5-monooxygenase activation protein epsilon)
- YWHAG (tyrosine 3-monooxygenase/tryptophan 5-monooxygenase activation protein gamma)
- YWHAH (tyrosine 3-monooxygenase/tryptophan 5-monooxygenase activation protein eta)
- YWHAQ (tyrosine 3-monooxygenase/tryptophan 5-monooxygenase activation protein theta)
- YWHAZ (tyrosine 3-monooxygenase/tryptophan 5-monooxygenase activation protein zeta)
